# ICAM2 -> CTNNB/FOXO/STAT3 Signaling

Organism: Homo sapiens
Source: Enrichr library Elsevier Pathway Collection
Set type: genes taking part in a curated pathway
Resource: http://www.transgene.ru/disease-pathways/

Genes (10):
FOXO1 AKT1 PDPK1 STAT3 ICAM2 CTNNB1 MTOR FOXO3 FOXO4 GSK3B
